pantothenate import across plasma membrane
Aspergillus nidulans FGSC A4, Gene Ontology annotations

The directed movement of pantothenate from outside of a cell, across the plasma membrane and into the cytosol.

Identifier: GO:0098717
Synonyms: pantothenate import into cell
Parent terms: is a pantothenate transmembrane transport; is a import across plasma membrane
Aspect: biological process
Evidence codes: IBA biological aspect of ancestor

Genes annotated directly (3):
- ANIA_02663 (uncharacterized protein): involved in, IBA
- ANIA_10861 (uncharacterized protein): involved in, IBA
- ANIA_03232 (putative MFS pantothenate transporter): involved in, IBA
